# DNA polymerase complex

Organism: Homo sapiens
Source: Enrichr library Jensen COMPARTMENTS
Set type: proteins located in a subcellular compartment
Resource: http://compartments.jensenlab.org/

Genes (11):
CRCP, MAD2L2, POLD1, POLD3, POLD4, POLE, POLE2, POLE3, POLE4, POLG, REV3L
